high-density lipoprotein particle
Homo sapiens, Harmonizome dataset GO Cellular Component Annotations 2025

A lipoprotein particle with a high density (typically 1.063-1.21 g/ml) and a diameter of 5-10 nm that contains APOAs and may contain APOCs and APOE; found in blood and carries lipids from body tissues to the liver as part of the reverse cholesterol transport process. (Gene Ontology, GO_0034364)

Link: http://amigo.geneontology.org/amigo/term/GO:0034364
Set type: cellular component
Association: gene-cellular component associations from curated gene annotations
Measurement: association by literature curation

Genes (20):
APOA5, CLU, APP, APOC2, PLA2G7, APOL1, APOA4, APOC1, PLTP, APOC3, APOC4, CETP, APOE, LCAT, APOA1, APOH, APOM, APOA2, HPR, PON1
